# GOBP_REGULATION_OF_CARDIAC_MUSCLE_CONTRACTION_BY_REGULATION_OF_THE_RELEASE_OF_SEQUESTERED_CALCIUM_ION

Organism: Homo sapiens
Source: MSigDB 2026.2.Hs, GO biological process

regulation of cardiac muscle contraction by regulation of the release of sequestered calcium ion

Members (23):
- ANK2 (ankyrin 2)
- ASPH (aspartate beta-hydroxylase)
- ATP1A2 (ATPase Na+/K+ transporting subunit alpha 2)
- CACNA1C (calcium voltage-gated channel subunit alpha1 C)
- CALM1 (calmodulin 1)
- CALM2 (calmodulin 2)
- CALM3 (calmodulin 3)
- CAMK2D (calcium/calmodulin dependent protein kinase II delta)
- CASQ2 (calsequestrin 2)
- CLIC2 (CLIC family member 2)
- DMD (dystrophin)
- FKBP1A (FKBP prolyl isomerase 1A)
- FKBP1B (FKBP prolyl isomerase 1B)
- FKBP1C (FKBP prolyl isomerase family member 1C)
- GSTM2 (glutathione S-transferase mu 2)
- GSTO1 (glutathione S-transferase omega 1)
- HRC (histidine rich calcium binding protein)
- MIR1-1 (microRNA 1-1)
- MIR133A1 (microRNA 133a-1)
- PRKACA (protein kinase cAMP-activated catalytic subunit alpha)
- RYR2 (ryanodine receptor 2)
- SLC8A1 (solute carrier family 8 member A1)
- TRDN (triadin)

Exact source: GO:0010881
